Gene set: PMC7505844-41467 2020 18513 MOESM7 ESM.xlsx-c ZNF683 CD8 SF Vs PB-Gene ZNF683
Species: Homo sapiens
Database: Enrichr library Rummagene transcription factors
Study: PMC7505844
Set type: gene sets mined from supplementary tables of open-access papers
Resource: https://rummagene.com/

Genes (196):
ACTB, ACTN4, ADGRE2, ADGRE5, AHNAK, ALOX5AP, ANKRD28, ANXA1, ANXA2, ANXA2P2, ANXA5, APOBEC3B, APOBEC3D, APOBEC3F, APOBEC3G, APOBEC3H, ARPC2, ATP2B4, BHLHE40, CAPG, CCDC167, CCL4, CCL4L1, CCL4L2, CCL5,
CCR5, CD2, CD44, CD63, CD74, CD8A, CD99, CFL1, CHST12, CKLF, CLIC1, CLIC3, CRIP2, CST7, CTSD, CXCR3, CXCR6, DRAP1, DYNLL1, EEF1A1, EEF1A1P5, EEF1B2, EEF2, EIF2AK2, EIF3L,
EMP3, ENO1, EZR, FOS, GAPDH, GLIPR2, GZMA, GZMB, GZMH, HCST, HLA-DRA, HLA-DRB1, HLA-DRB3, HLA-DRB4, HLA-DRB5, ICAM2, IDS, IER2, IFI44L, IFITM2, IFITM3, IL2RB, IL7R, IQGAP1, IRF7,
ISG15, ITGA1, ITGB1, ITGB2, IVNS1ABP, JUN, JUNB, KLF6, KLRC1, KLRC4, LDHA, LDHB, LDLRAP1, LGALS1, LGALS3, LMNA, LSP1, LTB, LY6E, MAL, MSN, MT-ND4, MT1X, MT2A, MX1,
MX2, MYADM, MYL12A, MYL12B, MYL6, NCOR2, NIBAN1, NKG7, NOSIP, NT5E, OAS1, OASL, PABPC1, PABPC3, PBXIP1, PFN1, PGAM1, PGAM4, PHLDA1, PKM, PLAAT3, PLEC, PLP2, POMP, PPP1R15A,
PRF1, PTPN7, RABAC1, RBPJ, RHOA, RHOB, RIPOR2, RPL10A, RPL11, RPL13, RPL13A, RPL18A, RPL19, RPL21, RPL22, RPL3, RPL30, RPL32, RPL34, RPL36, RPL37, RPL39, RPL4, RPL5, RPL8,
RPL9, RPLP0, RPLP0P6, RPLP2, RPS12, RPS13, RPS14, RPS18, RPS2, RPS21, RPS23, RPS25, RPS27A, RPS28, RPS3, RPS3A, RPS5, RPS6, RPS8, S100A10, S100A11, S100A4, S100A6, SH3BGRL3, SLF1,
SRGN, TAGLN2, TCF7, TMSB4X, TMX4, TNFAIP3, TPM4, TPT1, TPT1P8, TRAT1, TSPAN2, TUBA1A, TXN, TXNIP, TYMP, UBC, UCP2, VIM, XAF1, ZNF683, ZYX
